Organism: Homo sapiens
Source: Enrichr library Rare Diseases GeneRIF ARCHS4 Predictions
Set type: genes associated with a disease
Resource: https://www.ncbi.nlm.nih.gov/gene/about-generif

Genes (200):
ACP4, ADRM1, AHCY, AK2, ANTKMT, APEH, APRT, ATAD3A, ATP5MF, B3GALT4, BANF1, BRICD5, C1QBP, C8orf82, CAD, CCDC86, CCNF, CCT3, CDC25A, CDC45, CDCA5, CDT1, CHTF18, CIMAP1A, CKS1B,
CLUH, COL6A4P1, CSNK1D, CTB-60B18.10, CTU2, CYC1, DDX11, DDX54, DHFR, DHX37, DNASE1L2, DUS1L, E2F1, ECI1, EEF1D, EIF3B, EIF3G, EIF3I, EIF4G1, EME2, EMG1, FANCI, FBL, FKBP4, FOXM1,
FSCN2, FZR1, GCN1, GEMIN4, GGA3, GPATCH4, GPR179, GPS1, GRWD1, HAGHL, HCFC1, HNRNPF, ICMT, IFRD2, IMPDH2, INCENP, IPO4, JMJD8, KAZALD1, KIF22, LENEP, LMNB2, LONP1, LRFN4, LSM4,
MAP3K12, MAZ, MC1R, MCCD1, MCM2, MCM3, MCM4, MCM5, MCM7, MCRIP2, MDH2, MFSD12, MLST8, MPI, MRPL11, MRPL24, MRPL37, MRPS16, MRPS34, MRTO4, MSLNL, MYBBP1A, MYBL2, MYO19, NAXE,
NCAPD2, NCAPH, NDUFB10, NHP2, NLE1, NME1, NME2, NOC2L, NOP14, NPM3, NUP210, P2RY11, PA2G4, PAQR4, PARP1, PDAP1, PDCD11, PES1, PEX39, PFAS, PGAM5, PGP, PHB1, PIP, PKMYT1,
POLD1, POLR3H, PPIA, PPM1G, PRELID1, PRMT1, PRPF19, PTBP1, PYCR1, RAB26, RABL6, RANBP1, RCC1, RCC2, RECQL4, RNASEH2A, RNF225, RNF40, RPL10A, RPL12, RPL14, RPL27, RPL29, RPL35, RPL36,
RPL7P31, RPL8, RPS10, RPS17, RRP7A, RTEL1-TNFRSF6B, SAPCD2, SF3B3, SHMT2, SLC25A10, SLC29A2, SLC33A2, SLC35B2, SLFNL1, SLX9, SMARCD2, SNRPA, SNRPB, SNRPD2, SNRPD3, SPSB2, SSRP1, STOML2, TAS1R3, TBL3,
TCOF1, TEDC2, THOP1, TIGD5, TLCD1, TMEM120B, TMEM184A, TOMM40, TOMM6, TONSL, TRAP1, TRIM28, TRMT112, TSSK5P, TUFM, U2AF2, VARS1, WDR4, WFIKKN1, ZBTB12, ZMYND19, ZNF276, ZNF446, ZNF687, ZWINT

Gene set: Mitochondrial myopathy with diabetes
